# decreased cellular citrulline level

Organism: Schizosaccharomyces pombe
Source: PomBase single-locus phenotype annotations

A cell phenotype observed in the vegetative growth phase of the life cycle in which the amount of L-citrulline measured in a cell is lower than normal.

Genes whose perturbation gives this phenotype (2):
- tsc1 (Rheb GAP, hamartin Tsc1): tsc1delta (deletion, Substance quantification) PMID:14718525
- tsc2 (Rheb GAP, tuberin Tsc2): tsc2delta (deletion, Substance quantification) PMID:14718525

Identifier: FYPO:0001561
Synonyms: decreased cellular citrulline level during vegetative growth; decreased cellular L-citrulline level; reduced cellular citrulline level
Parent terms: is a decreased level of substance in cell during vegetative growth
